Organism: Homo sapiens
Source: GeneSigDB
Tissue: Breast
Study organism: Human
Platform: affy_U133Plus2
Source paper: PMID 20087356, TableS51

Genes (50):
PGAM4 P4HA1 KIF4A MRPL15 TPI1 SLC16A1 AK4P3 MRPS17 TUBA1C PNP CA9 ANLN HK2 SEC61G CDKN3 CTSV TUBB6 GAPDH PSMA7 ADM ANKRD37 HILPDA VEGFA CORO1C YKT6
MCTS1 UTP11 SLC25A32 PSRC1 GPI LDHA SHCBP1 LRRC42 DDIT4 CHCHD2 BNIP3 PFKP ESRP1 MAD2L2 SLC2A1 NDRG1 PGK1 MAP7D1 MRGBP KIF20A MRPL13 ENO1 MIF ALDOA ACOT7

Signature: Breast_Buffa10_51genes_Hypoxia
Table S5. Common Hypoxia Signature Genes ranked by the Common Connectivity Score (from highest to lowest) and their expression changes in cell lines experiments  of hypoxia exposure and HIF1a siRNA
